# regulation of response to endoplasmic reticulum stress (GO:1905897)

Organism: Danio rerio
Source: FishEnrichr library GO Biological Process GeneRIF Predicted zscore
Set type: genes predicted for the term from their co-expression with genes already linked to it

Genes (59):
- hells (helicase, lymphoid specific)
- rpl5a (ribosomal protein L5a)
- serpinh1b (serpin peptidase inhibitor, clade H (heat shock protein 47), member 1b)
- vdac2 (voltage-dependent anion channel 2)
- dlx3b (distal-less homeobox 3b)
- krt8 (keratin 8)
- akt2 (AKT serine/threonine kinase 2)
- gpc4 (glypican 4)
- ybx1 (Y box binding protein 1)
- dusp6 (dual specificity phosphatase 6)
- mmp14b (matrix metallopeptidase 14b (membrane-inserted))
- crabp2a (cellular retinoic acid binding protein 2, a)
- cct2 (chaperonin containing TCP1, subunit 2 (beta))
- cd2ap (CD2 associated protein)
- yap1 (Yes1 associated transcriptional regulator)
- col18a1a (collagen type XVIII alpha 1 chain a)
- rpl22 (ribosomal protein L22)
- eif3ha (eukaryotic translation initiation factor 3, subunit H, a)
- pitpnaa (phosphatidylinositol transfer protein, alpha a)
- sec31a (SEC31 homolog A, COPII coat complex component)
- myh9a (myosin, heavy chain 9a, non-muscle)
- cfl1l (cofilin 1 (non-muscle), like)
- wls (Wnt ligand secretion mediator)
- cdk1 (cyclin dependent kinase 1)
- hars (histidyl-tRNA synthetase)
- cad (carbamoyl-phosphate synthetase 2, aspartate transcarbamylase, and dihydroorotase)
- sdc2 (syndecan 2)
- pes1 (pescadillo ribosomal biogenesis factor 1)
- ak2 (adenylate kinase 2)
- glrx3 (glutaredoxin 3)
- paics (phosphoribosylaminoimidazole carboxylase, phosphoribosylaminoimidazole succinocarboxamide synthetase)
- sox21a (SRY-box transcription factor 21a)
- rtn4a (reticulon 4a)
- ajuba (ajuba LIM protein)
- mthfd1b (methylenetetrahydrofolate dehydrogenase (NADP+ dependent) 1b)
- tars1 (threonyl-tRNA synthetase 1)
- nme2b.1 (NME/NM23 nucleoside diphosphate kinase 2b, tandem duplicate 1)
- cnpy1 (canopy FGF signaling regulator 1)
- rpl36 (ribosomal protein L36)
- tp63 (tumor protein p63)
- plod1a (procollagen-lysine, 2-oxoglutarate 5-dioxygenase 1a)
- jupa (junction plakoglobin a)
- ephb4b (eph receptor B4b)
- meox1 (mesenchyme homeobox 1)
- inppl1a (inositol polyphosphate phosphatase like 1a)
- cav1 (caveolin 1)
- rab11a (RAB11a, member RAS oncogene family)
- smad1 (SMAD family member 1)
- pard6gb (par-6 family cell polarity regulator gamma b)
- vclb (vinculin b)
- fzd2 (frizzled class receptor 2)
- naca (nascent polypeptide associated complex subunit alpha)
- cemip2 (cell migration inducing hyaluronidase 2)
- rpl3 (ribosomal protein L3)
- eif1axb (eukaryotic translation initiation factor 1A X-linked b)
- net1 (neuroepithelial cell transforming 1)
- rps19 (ribosomal protein S19)
- rpl22l1 (ribosomal protein L22-like 1)
- selenoh (selenoprotein H)
